GO term: axoneme assembly
Species: Gallus gallus
Database: Gene Ontology annotations
Description: The assembly and organization of an axoneme, the bundle of microtubules and associated proteins that forms the core of cilia (also called flagella) in eukaryotic cells and is responsible for their movements.
Identifier: GO:0035082
Synonyms: ciliary axoneme assembly; cilium axoneme assembly; flagellar axoneme assembly; flagellum axoneme assembly
Parent terms: is a microtubule bundle formation; is a cellular component assembly; part of cilium assembly
Child terms with annotated genes: sperm axoneme assembly (24); radial spoke assembly (1); axonemal dynein complex assembly (26); axonemal central apparatus assembly (4)
Aspect: biological process
Evidence codes: IBA biological aspect of ancestor; IEA electronic annotation

Genes annotated directly (1):
- CCDC40 (coiled-coil domain containing 40): involved in, IEA; IBA

Genes annotated directly: involved in, IEA (7):
DCX, DRC1, FOXJ1, PIERCE1, RSPH9, SPACA9, STK36

Genes annotated directly: involved in, IBA (6):
- A0A8V0YC42
- DNAAF1 (dynein axonemal assembly factor 1)
- JHY (junctional cadherin complex regulator)
- LRGUK (leucine rich repeats and guanylate kinase domain containing)
- LRRIQ1 (leucine rich repeats and IQ motif containing 1)
- RSG1 (REM2 and RAB like small GTPase 1)

Genes annotated directly: involved in, IBA; IEA (4):
SPAG16 LOC107049033 RSPH1 GAS8

Further genes annotated to more specific terms (48):
- CCDC39 (coiled-coil domain containing 39)
- CFAP20 (cilia and flagella associated protein 20)
- CFAP206 (cilia and flagella associated protein 206)
- SPEF2 (sperm flagellar 2)
- MAATS1 (MYCBP associated and testis expressed 1)
- DAW1 (dynein assembly factor with WD repeats 1)
- HYDIN (HYDIN, axonemal central pair apparatus protein)
- DNAH3 (dynein axonemal heavy chain 3)
- TPGS1 (tubulin polyglutamylase complex subunit 1)
- CCDC63 (coiled-coil domain containing 63)
- CFAP97D1 (CFAP97 domain containing 1)
- ARMC2 (armadillo repeat containing 2)
- DNAI1 (dynein axonemal intermediate chain 1)
- DNAH12 (dynein, axonemal, heavy chain 12)
- TTC12 (tetratricopeptide repeat domain 12)
- CCDC103 (coiled-coil domain containing 103)
- CFAP65 (cilia and flagella associated protein 65)
- DNAH1 (dynein axonemal heavy chain 1)
- TTLL5 (tubulin tyrosine ligase like 5)
- IQCG (IQ motif containing G)
- SPAG17 (sperm associated antigen 17)
- DNAH5L (dynein axonemal heavy chain 5-like)
- DNAJB13 (DnaJ heat shock protein family (Hsp40) member B13)
- ZMYND12 (zinc finger MYND-type containing 12)
- DNAH17 (dynein axonemal heavy chain 17)
- LRRC23 (leucine rich repeat containing 23)
- DNAAF5 (dynein axonemal assembly factor 5)
- CFAP58 (cilia and flagella associated protein 58)
- PIH1D3 (PIH1 domain containing 3)
- MNS1 (meiosis specific nuclear structural 1)
- WDR78 (WD repeat domain 78)
- LRRC6 (leucine rich repeat containing 6)
- CEP131 (centrosomal protein 131)
- CCDC146 (coiled-coil domain containing 146)
- DNAH7 (dynein axonemal heavy chain 7)
- DNAH8 (dynein axonemal heavy chain 8)
- C1HXORF59 (chromosome 1 open reading frame, human CXORF59)
- CFAP43 (cilia and flagella associated protein 43)
- DNAI2 (dynein axonemal intermediate chain 2)
- TTLL1 (tubulin tyrosine ligase like 1)
- DNAAF2 (dynein axonemal assembly factor 2)
- DRC7 (dynein regulatory complex subunit 7)
- MEIG1 (meiosis/spermiogenesis associated 1)
- DNAL1 (dynein axonemal light chain 1)
- WDR63 (WD repeat domain 63)
- ZMYND10 (zinc finger MYND-type containing 10)
- CCDC65 (coiled-coil domain containing 65)
- CFAP44 (cilia and flagella associated protein 44)
